Organism: Homo sapiens
Source: Enrichr library TargetScan microRNA 2017
Set type: predicted targets of a microRNA
Resource: http://www.targetscan.org/

Genes (740):
AAK1, ABCA4, ABCB8, ABR, ACAP3, ACD, ACO1, ACSF3, ADAMTS4, ADARB2, ADAT1, ADCY1, ADCY7, ADGRA1, ADGRD1, ADRA2C, AEN, AGAP1, AGPAT3, AHRR, AIF1L, AIPL1, AKAP13, ANAPC2, ANK1,
ANKLE2, ANKRD10, ANKRD11, ANO4, ANO7, ANO9, AP1B1, AP5Z1, APBB1IP, APBB2, ARFGAP1, ARHGAP35, ARHGAP45, ARL4D, ARRB1, ARRDC2, ASB6, ASPHD2, ATCAY, ATP11A, ATP4B, ATP5PB, ATXN1, AUP1, B3GALT6,
B3GLCT, BAIAP2, BARHL1, BBS9, BCAP31, BCKDHA, BCL6B, BCL7A, BCR, BOK, BRD2, BTBD2, BTBD9, C10orf55, C10orf62, C11orf86, C1QTNF8, C2CD2, CACFD1, CACNA1B, CACNA1D, CACNA1I, CALD1, CALN1, CAMKK1,
CANT1, CARD10, CARD9, CARHSP1, CASP3, CBFA2T2, CBFA2T3, CBLN3, CCDC85B, CCND2, CCR1, CCR9, CD247, CD300LB, CD82, CDC42BPA, CDC42EP4, CDH6, CELF6, CERK, CFAP410, CFAP65, CFD, CHD6, CHL1,
CHM, CHRNA4, CHST13, CHST3, CHST5, CHST6, CIDEC, CISH, CITED4, CLCN5, CLCN6, CLCN7, CLDN4, CLDN5, CLEC16A, CLPS, CLXN, CLYBL, CMBL, CNRIP1, CNTN2, COL26A1, COL2A1, COL4A1, COL6A1,
COPS9, CORO1B, CPEB1, CPLX2, CPLX4, CPSF7, CREB3L3, CRHR2, CSDC2, CSN3, CSNK1D, CTC1, CTIF, CTSB, CUL4A, CXCR5, CYB5A, CYP2W1, CYTH3, DAB1, DALRD3, DAPK2, DCLRE1C, DCUN1D2, DCUN1D5,
DDN, DDX11, DENND1A, DESI2, DGAT1, DGCR2, DGKQ, DIDO1, DIP2C, DLGAP1, DLGAP2, DMRTA2, DMWD, DNAJB12, DNAJB13, DNAJC21, DNAJC5, DNM2, DOHH, DOT1L, DPYSL5, DRAP1, DSCAML1, DTX2, DUSP29,
DUSP3, DVL3, ECE1, EDC3, EDN3, EEF2KMT, EFNA2, EFNA5, ELF3, ELK4, EML4, EMP1, EN1, ENAM, ENTR1, ENTREP2, ERC1, ERCC2, ERVFRD-1, ESRRA, ETV5, EVI5L, EXOC2, EXOC5, EXTL3,
F11R, F12, FAM131B, FAM180B, FAM20A, FAM228A, FAM234B, FAM32A, FAM90A1, FAM90A7, FANCF, FASN, FBLN2, FBXL16, FBXL18, FBXL19, FBXL8, FBXO31, FBXW2, FCGR3A, FCGR3B, FGF1, FGF18, FGFR1, FIG4,
FLCN, FLT1, FLVCR1, FMN1, FN3KRP, FNBP1, FOXL1, FRMD8, FXYD3, GABRA4, GALNT16, GALNT17, GATAD2B, GCK, GFER, GGNBP2, GIMAP1, GJA4, GLT1D1, GLYCTK, GNA12, GNAO1, GNG7, GNL3L, GNPNAT1,
GOSR2, GOT2, GPATCH2L, GPC1, GPIHBP1, GPR132, GPR155, GRHL3, GRIK5, GRIN2D, GRIP2, GSG1L, GUCD1, GZF1, HAND1, HAP1, HBM, HCAR2, HCAR3, HCN2, HDDC3, HEG1, HELZ2, HEMK2, HES5,
HIC1, HLCS, HMGB3, HMX1, HOXA3, HOXC5, HOXD3, HRH4, HROB, HS6ST1, HSDL2, HSPA12B, HSPG2, HTRA4, IBA57, ICA1L, ICE1, ICOSLG, IDH1, IFITM10, IFNK, IGF1, IGF1R, IGF2BP3, IL17REL,
IL2RG, ING5, INHBB, INPP5B, INPP5F, INSR, IPO9, ISL1, ISLR2, ITPK1, ITPKB, ITPKC, IVD, JPH3, KANK2, KASH5, KATNAL1, KBTBD11, KCNA5, KCNAB3, KCNJ5-AS1, KCNK10, KCNMB4, KDM2A, KDM4B,
KDM8, KIAA0513, KIF21B, KIF3C, KISS1, KITLG, KLHDC8B, KLHL29, KLHL31, KLK10, KLRG1, KRT86, LAT2, LDLRAD4, LEMD2, LEP, LIME1, LINC01565, LINGO1, LINGO3, LITAF, LPIN3, LPP, LRATD1, LRATD2,
LRFN2, LRPAP1, LRRC27, LRRC56, LRRC8A, LTBP2, LY6K, LY6S-AS1, LY9, LYNX1, LYSMD4, MACROH2A2, MAFK, MAGI2, MAP1B, MAP3K13, MAP6, MAP7D3, MAPK12, MAPK6, MAPK8IP3, MARCHF6, MARVELD1, MASP1, MAVS,
MBD1, MBD4, MCCD1, MED10, MED27, MEGF6, MGAT3, MGLL, MGME1, MICAL3, MLLT1, MLLT6, MMACHC, MMP19, MMP25, MON1B, MRM1, MSC, MTG2, MTHFR, MTHFSD, MTURN, MUC4, MUS81, MYO3B,
N4BP3, NACC1, NAIF1, NANOS1, NAT16, NATD1, NAV2, NCBP3, NCK2, NCOR2, NDOR1, NDST1, NDUFA11, NELL2, NEURL4, NEUROD2, NFASC, NFIA, NFIC, NHLRC3, NINJ1, NKAIN1, NKX2-3, NKX6-3, NME3,
NME4, NNAT, NOD1, NPDC1, NPL, NPRL3, NQO2, NR3C1, NSG2, NSUN5, NSUN7, NT5C3B, NTSR2, NUB1, NUP210, NUTM2D, NWD1, NXPH3, ODAD3, OLIG1, OLIG2, OPRK1, ORAI1, ORAI2, OSBPL5,
OSBPL6, OSBPL7, OSM, OTX1, OXLD1, PACSIN2, PADI3, PAK6-AS1, PAN3, PAX2, PAX5, PAX8, PBX1, PCARE, PCSK5, PDGFA, PDGFRA, PDK3, PDLIM3, PDLIM4, PDP2, PECAM1, PEG10, PEMT, PGBD5,
PGBDF, PHF24, PIM3, PKHD1, PLA2G6, PLEKHG4B, PLEKHJ1, PLGLB1, PLGLB2, PLIN4, PLXNC1, PNMA8B, PODXL2, POFUT2, POGK, POLR2C, POMT2, POR, POU2F1, PPP1R37, PPP2R2C, PPP2R5D, PRAMEF18, PRAMEF19, PRCD,
PRELP, PRKCA, PRKRIP1, PRRC1, PTCH2, PTGIS, PTPN14, PTPN4, PTPRJ, PYCR1, QPCTL, RAB11FIP3, RAB11FIP5, RAB22A, RAB31, RABGAP1, RALGAPA2, RAP2C, RAPGEF1, RARA, RASAL2, RASGEF1A, RBM33, RCN3, RCSD1,
REL, REPIN1, RER1, RFX1, RFX2, RFX7, RGL2, RGS14, RHD, RIC8A, RIMKLB, RIN3, RNF170, RNF216, RNF220, RNF224, RNF40, ROCK2, ROGDI, RORA, RPS23, RPUSD4, RRAD, RRP7A, RS1,
RTN2, SACK1E, SACK1F, SAE1, SAMD4B, SAPCD2, SCAP, SCN3B, SCNN1G, SCRT1, SDK1, SEC14L2, SEC22C, SECTM1, SEMA3B, SEMA5B, SEMA6B, SETDB2, SFTPB, SGCB, SH2D5, SH3RF3, SHE, SHISAL1, SHOX2,
SIAH3, SLC16A14, SLC17A9, SLC22A23, SLC24A2, SLC24A4, SLC26A1, SLC2A4RG, SLC2A6, SLC30A8, SLC35E1, SLC35E2A, SLC35E2B, SLC38A1, SLC38A7, SLC46A1, SLC66A1, SLC66A2, SLC6A6, SLC7A1, SLC7A11, SLC7A14, SLC7A5, SLC7A8, SLCO3A1,
SLIT1, SMG1, SMG5, SMU1, SNAI3, SNPH, SNTA1, SORCS3, SOX21, SOX4, SPACA7, SPAM1, SPATA2L, SPEF1, SPEN, SPIDR, SPOCK2, SPSB4, SPTBN2, SRCIN1, SRF, SRL, SRP19, SSH1, ST8SIA2,
STARD8, STC2, STUM, STXBP4, SURF4, SURF6, SV2A, SYT15, TADA2B, TAFA5, TBC1D5, TBL1X, TCF21, TCF4, TECPR2, TENT4A, TENT4B, TEX22, TFDP2, TFEC, TGFA, THBD, TINAGL1, TIPE1, TLDC2,
TMCO4, TMEM184A, TMEM184B, TMEM185B, TMEM235, TMEM80, TMOD1, TMPRSS11BNL, TNFAIP1, TNN, TNR, TNRC6B, TOMM40, TOR4A, TRAF1, TRDMT1, TRIM6, TRIM8, TRL-AAG2-3, TRMT5, TSPAN10, TSPAN9, TSTD2, TTC3, TTPA,
TVP23C, TYSND1, UBE2H, UBE2O, UBE3B, UBXN8, ULK2, UMODL1, UMPS, UNC5CL, UPF1, UPK1B, UQCC3, VAMP3, VGLL3, VHLL, VOPP1, VPS39, VPS53, VSIG1, VSIG10, VSTM4, WAS, WASF3, WBP1,
WDR26, WNT11, WNT8B, WWP2, XCR1, XPNPEP3, XRCC3, XYLT1, YPEL1, ZBED1, ZBTB12, ZBTB45, ZBTB46, ZBTB47, ZBTB7B, ZC3H18, ZC3H3, ZCWPW1, ZER1, ZFP41, ZFTA, ZHX3, ZIC4, ZKSCAN1, ZMIZ1,
ZMYM3, ZNF276, ZNF346, ZNF385A, ZNF395, ZNF407, ZNF444, ZNF516, ZNF555, ZNF629, ZNF664, ZNF69, ZNF701, ZNF768, ZNF787

Set: hsa-miR-1539
